GO term: 5-oxoprolinase (ATP-hydrolyzing) activity
Species: Sus scrofa
Database: Gene Ontology annotations
Description: Catalysis of the reaction: 5-oxo-L-proline + ATP + 2 H2O = L-glutamate + ADP + 2 H+ + phosphate.
Identifier: GO:0017168
Parent terms: is a hydrolase activity, acting on carbon-nitrogen (but not peptide) bonds, in cyclic amides
Aspect: molecular function
Evidence codes: IBA biological aspect of ancestor

Genes annotated directly (1):
- OPLAH (5-oxoprolinase, ATP-hydrolysing): enables, IBA
